Molluscum contagiosum virus subtype 1 MC082L (gene: MC082L)
Homo sapiens, Enrichr library Virus-Host PPI P-HIPSTer 2020

Set type: human proteins that interact, or are predicted to interact, with a virus or viral protein
Resource: http://phipster.org/

Genes (40):
- APP (amyloid beta precursor protein)
- ATM (ATM serine/threonine kinase)
- CD8A (CD8 subunit alpha)
- CDK2 (cyclin dependent kinase 2)
- CSNK2A1 (casein kinase 2 alpha 1)
- DUSP1 (dual specificity phosphatase 1)
- DUSP10 (dual specificity phosphatase 10)
- DUSP13B (dual specificity phosphatase 13B)
- DUSP14 (dual specificity phosphatase 14)
- DUSP15 (dual specificity phosphatase 15)
- DUSP18 (dual specificity phosphatase 18)
- DUSP21 (dual specificity phosphatase 21)
- DUSP28 (dual specificity phosphatase 28)
- DUSP4 (dual specificity phosphatase 4)
- DUSP6 (dual specificity phosphatase 6)
- DUSP7 (dual specificity phosphatase 7)
- DUSP8 (dual specificity phosphatase 8)
- DUSP9 (dual specificity phosphatase 9)
- EGFR (epidermal growth factor receptor)
- GRB2 (growth factor receptor bound protein 2)
- GSK3B (glycogen synthase kinase 3 beta)
- HSPA4 (heat shock protein family A (Hsp70) member 4)
- MAPK14 (mitogen-activated protein kinase 14)
- MAPK3 (mitogen-activated protein kinase 3)
- SFN (stratifin)
- SRC (SRC proto-oncogene, non-receptor tyrosine kinase)
- SSH2 (slingshot protein phosphatase 2)
- SSH3 (slingshot protein phosphatase 3)
- STAT1 (signal transducer and activator of transcription 1)
- STAT3 (signal transducer and activator of transcription 3)
- STYXL1 (serine/threonine/tyrosine interacting like 1)
- STYXL2 (serine/threonine/tyrosine interacting like 2)
- VARS1 (valyl-tRNA synthetase 1)
- VCAM1 (vascular cell adhesion molecule 1)
- YWHAB (tyrosine 3-monooxygenase/tryptophan 5-monooxygenase activation protein beta)
- YWHAE (tyrosine 3-monooxygenase/tryptophan 5-monooxygenase activation protein epsilon)
- YWHAG (tyrosine 3-monooxygenase/tryptophan 5-monooxygenase activation protein gamma)
- YWHAH (tyrosine 3-monooxygenase/tryptophan 5-monooxygenase activation protein eta)
- YWHAQ (tyrosine 3-monooxygenase/tryptophan 5-monooxygenase activation protein theta)
- YWHAZ (tyrosine 3-monooxygenase/tryptophan 5-monooxygenase activation protein zeta)
